Organism: Homo sapiens
Source: Harmonizome dataset GeneRIF Biological Term Annotations
Set type: biological term
Association: gene-biological term associations from literature-supported statements describing functions of genes
Measurement: association by literature curation

Genes (12):
SGTA NFKB2 AKT1 PIK3CG RPSA ITGA4 TOP2B EZR SRC CD9 PTHLH FBLIM1

Set: adhesionmediated
